Organism: Mus musculus
Source: Gene Ontology annotations
Aspect: biological process
Evidence codes: ISO sequence orthology

Genes annotated directly (1):
- Ugp2 (UDP-glucose pyrophosphorylase 2): involved in, ISO

GO term: glucose 1-phosphate metabolic process
The chemical reactions and pathways involving glucose 1-phosphate, a monophosphorylated derivative of glucose with the phosphate group attached to C-1.
Identifier: GO:0019255
Synonyms: glucose 1-phosphate metabolism
Parent terms: is a organophosphate metabolic process; is a carbohydrate derivative metabolic process
